GO term: progesterone metabolic process
Species: Canis lupus familiaris
Database: Gene Ontology annotations
Description: The chemical reactions and pathways involving progesterone, a steroid hormone produced in the ovary which prepares and maintains the uterus for pregnancy. Also found in plants.
Identifier: GO:0042448
Synonyms: progesterone metabolism
Parent terms: is a C21-steroid hormone metabolic process; is a ketone metabolic process; is a olefinic compound metabolic process
Aspect: biological process
Evidence codes: IBA biological aspect of ancestor; IDA direct assay; IEA electronic annotation

Genes annotated directly (4):
- AKR1C3 (aldo-keto reductase family 1, member C3 (3-alpha hydroxysteroid dehydrogenase, type II)): involved in, IBA
- CYP3A12 (cytochrome P-450 3A12): involved in, IDA PMID:10620362
- CYP1A2 (cytochrome P450 family 1 subfamily A member 2): involved in, IBA; IEA
- CYP1A1 (cytochrome P450 family 1 subfamily A member 1): involved in, IBA; IEA

Genes annotated directly: involved in, IEA (5):
CYP17A1, CYP1B1, CYP21A2, CYP46A1, DHRS9
